# double outlet right ventricle

Organism: Mus musculus
Source: Alliance of Genome Resources disease annotations
Evidence codes: IEA electronic annotation; TAS traceable author statement

Incomplete transposition of the great vessels in which both the AORTA and the PULMONARY ARTERY arise from the RIGHT VENTRICLE. The only outlet of the LEFT VENTRICLE is a large ventricular septal defect (VENTRICULAR SEPTAL DEFECTS or VSD). The various subtypes are classified by the location of the septal defect, such as subaortic, subpulmonary, or noncommitted.

Associated genes (3):
- Cfc1 (cryptic, EGF-CFC family member 1): implicated, TAS (Cfc1<tm1Cbm>) PMID:10574770
- Ece1 (endothelin converting enzyme 1): implicated, TAS (Ece1<tm1Reh>) PMID:10811845
- Isl1 (ISL1 transcription factor, LIM/homeodomain): implicated via orthology, IEA based on ISL1 (Hsa)

Identifier: DOID:6406
Synonyms: dextrotransposition of aorta; Double Outlet Right Ventricle, Noncommitted VSD; Double Outlet Right Ventricle, Subaortic VSD; Double Outlet Right Ventricle, Subpulmonary VSD; double outlet right ventricle with subpulmonary ventricular septal defect; Taussig Bing Anomaly
Parent terms: is a dextro-looped transposition of the great arteries; is a ventricular septal defect
